Organism: Homo sapiens
Source: Harmonizome dataset DGIdb Drug Targets 2026
Set type: drug
Association: protein-drug associations by data aggregation and curation
Measurement: association by data aggregation

Genes (7):
- ACHE (acetylcholinesterase (Yt blood group))
- BCHE (butyrylcholinesterase)
- CBX1 (chromobox 1)
- CYP2C9 (cytochrome P450 family 2 subfamily C member 9)
- CYP1A2 (cytochrome P450 family 1 subfamily A member 2)
- CYP2D6 (cytochrome P450 family 2 subfamily D member 6 (gene/pseudogene))
- CYP3A4 (cytochrome P450 family 3 subfamily A member 4)

Set: PYRIDOSTIGMINE
Link: https://dgidb.org/results?searchType=drug&searchTerms=PYRIDOSTIGMINE
